# Superficial layer excitatory neuron, Neocortex

Organism: Homo sapiens
Source: CellMarker 2.0
Tissue: Neocortex
Condition: normal

Marker genes (1):
- SATB2 (SATB homeobox 2): experiment (PMID 34616070)

Papers: An atlas of cortical arealization identifies dynamic molecular signatures. Nature 2021 (PMID 34616070)
